microRNA set: GO0019227 neuronal action potential propagation
Species: Mus musculus
Database: miEAA, miRWalk GO mature

microRNAs (13):
mmu-miR-136-5p, mmu-miR-149-5p, mmu-miR-17-5p, mmu-miR-190a-5p, mmu-miR-19b-3p, mmu-miR-24-3p, mmu-miR-26a-5p, mmu-miR-301b-3p, mmu-miR-30e-5p, mmu-miR-340-5p, mmu-miR-425-5p, mmu-miR-758-3p, mmu-miR-7b-5p
